Set: Abnormal Male Sexual Function
Species: Homo sapiens
Database: Harmonizome dataset DisGeNET Gene-Disease Associations
Link: https://www.disgenet.org/browser/0/1/0/C0278097
Set type: disease
Association: gene-disease associations curated from genetic association studies
Measurement: genetic association by data aggregation from genome-wide association and other genetic association studies

Genes (12):
PODXL RTN2 ETV4 UCHL1 PRKN HTRA2 LRRK2 SNCA PINK1 PARK7 VPS13C DNAJC6
